Organism: Homo sapiens
Source: miEAA, miRWalk GO mature

microRNAs (51):
hsa-let-7b-5p, hsa-let-7e, hsa-let-7e-5p, hsa-miR-1-3p, hsa-miR-100-5p, hsa-miR-101-3p, hsa-miR-103a-3p, hsa-miR-106b-3p, hsa-miR-107, hsa-miR-125b-5p, hsa-miR-128-3p, hsa-miR-149-5p, hsa-miR-155-5p, hsa-miR-15a-5p, hsa-miR-16-5p, hsa-miR-181a-5p, hsa-miR-182-5p, hsa-miR-186-5p, hsa-miR-192-5p, hsa-miR-193b-3p, hsa-miR-196a-5p, hsa-miR-197-3p, hsa-miR-21-5p, hsa-miR-210-3p, hsa-miR-215-5p,
hsa-miR-223-3p, hsa-miR-25-3p, hsa-miR-26b-5p, hsa-miR-27a-3p, hsa-miR-30a-5p, hsa-miR-32-5p, hsa-miR-320a-3p, hsa-miR-324-5p, hsa-miR-328-3p, hsa-miR-339-5p, hsa-miR-340-5p, hsa-miR-342-5p, hsa-miR-34a-5p, hsa-miR-365a-3p, hsa-miR-373-3p, hsa-miR-375-3p, hsa-miR-423-3p, hsa-miR-484, hsa-miR-551b-3p, hsa-miR-590-3p, hsa-miR-615-3p, hsa-miR-744-5p, hsa-miR-92a-3p, hsa-miR-93-3p, hsa-miR-93-5p,
hsa-miR-99a-5p

microRNA set: GO0007062 sister chromatid cohesion
